# Brain_Castells09_10genes

Organism: Homo sapiens
Source: GeneSigDB
Tissue: Brain
Study organism: Human
Platform: Custom cDNA Array
Source paper: PMID 19861896, Table31

Table 3. Comparison of gene-expression values between cDNA microarrays and RT-PCR

Genes (10):
DSP CA2 TUBB PTPRZ1 ADIRF GPM6B GFAP PRELP MT3 OGN
